peroxisome biogenesis disorder 11A
Rattus norvegicus, Alliance of Genome Resources disease annotations

A Zellweger syndrome that has material basis in homozygous mutation in the PEX13 gene on chromosome 2p15.

Identifier: DOID:0080485
Synonyms: PBD11A; peroxisome biogenesis disorder 11A (Zellweger)
Parent terms: is a peroxisomal biogenesis disorder; is a Zellweger syndrome
Evidence codes: IEA electronic annotation

Associated genes (1):
- Pex13 (peroxisomal biogenesis factor 13): implicated via orthology, IEA based on PEX13 (Hsa)
